# negative regulation of long-chain fatty acid import across plasma membrane

Organism: Homo sapiens
Source: miEAA, miRPathDB GO Biological process mature

microRNAs (5):
- hsa-miR-708-5p
- hsa-miR-184
- hsa-miR-126-3p
- hsa-miR-143-3p
- hsa-let-7b-5p
